EBF2 (EBF transcription factor 2)
Homo sapiens, ChEA3 tissue library, hematopoietic

Content: genes co-expressed with the factor in samples of this tissue

Co-expressed genes (300):
NPFFR1, TRABD2A, KIR3DX1, WFDC1, HUNK, ADAMTS4, SSTR2, ADGRG2, TSPAN10, SVOP, FAM227A, MYO15A, IYD, PCSK1, TACC2, CNTNAP3B, PNLIPRP1, RIMS2, DCDC1, ZBTB8B, DACT3, TSLIG3C, PRELP, SPIRE2, TYRO3,
FBLIM1, DRAXIN, ARHGAP28, PROSER3, EML1, MDS2, CHST6, GGT6, BMPR1A, PDE4C, TOGARAM2, LINC03042, CA5A, ZNF843, AC009967.3, KCNB1, TCF23, DSG3, PCDHB1, SULT2A1, KCNA7, USHBP1, HAP1, MARVELD3, SCRG1,
LIPG, SLC29A4, MOGAT3, RP11-484L7.1, WTIP, AC016712.1, SLC1A6, ZNF382, TFAP4, SLC12A8, SLC19A4P, GNRHR2, ZBTB8A, GTF2IRD1, AC004824.1, AC004824.2, ADGRF1, MGAT4C, IGHVII-30-43, SLC28A2, PAK4, MEIOC, MOCS3, TMEM130, HINFP,
SLC14A2, WDPCP, CHST12, SLC6A20, SCIN, AC073065.3, MOBP, HTRA4, PTPN14, CACNA1A, ZNF442, P3H4, ADAMTSL3, CCR4, TRIM73, P2RX5-TAX1BP3, PCDHB16, CYP2B7P, COLEC12, CPT1C, PCDHA4, ALG14, SYTL2, CRPPA, GREB1,
ZNF554, ADAM29, YWHAQP5, CYP4F8, SLC35E3, LRMDA, CDC20B, ZNF786, OLA1P3, FAM221A, DENND2A, RBM22P2, ITIH5, SUMF1, ANKRD30B, S1PR3, XKR9, HAMP, PRKN, NMNAT1, SH2D6, UGT8, SHISAL2A, PLA2G4C, MRPS17P1,
ADIPOQ, H2BC26, ZNF774, HSD17B2, NR1I3, GHR, CCDC198, NLRP8, PRR19, SCN3B, PIPOX, KCNH6, TLCD2, ADCY2, SLC27A5, FBXO27, FGF13, POPDC1, CNR2, ITGA1, STMND1, UQCRHL, ZNF519, CCDC30, OPRD1,
GDA, ATCAY, FARP1, FGFR2, PLXNA3, ANKS4B, WNT9B, DNAAF1, MAST1, MOCOS, KCNE4, PLA2G2C, NIPAL1, ZNF793, PLPP2, CATSPERG, RP11-365F18.3, NFASC, SOX13, AC010886.2, SYNPO2L, SLC60A2, CTB-167G5.6, RP11-382D8.5, CTRC,
GLB1L3, NOS1, FER1L5, CDKL5, CTC-543D15.1, KLC3, TNNT2, ADAMTS16, TBXA2R, AC156455.2, DNAL1, PNLIPP1, MALL, RP11-455G16.1, ACOT11, SLC7A14, ZNF419, STRA6, CCBE1, VIPR2, MYH7B, CYP4F11, SCD5, RBFOX3, SH2D3A,
EFCAB12, SYP, SLC47A1, HMGB1P39, KCNC4, TLL2, GADL1, RNF207, EFCAB3, SORBS2, AP4S1, FAM228B, APBA3, LUZP2, C2orf81, KCNK3, BORCS8, ATP6V0D2, DAPK2, C5AR2, CCDC90B, EPN2, ZNF674, AC005281.1, PHLDB1,
SYT13, FBXO48, ZNF716, ZFP14, CCDC27, CTB-159G17.3, POTEC, CYP1A2, PTPN3, ACOXL, ADRB3, TMEM266, MAPT, PMCHL1, SLC16A10, ZNF713, ARPIN, IZUMO2, SIGLEC11, TMEM52B, PCDHA9, ARL10, TBX6, CCNB3P1, CFAP221,
C1QTNF6, MPLKIP, ZNF200, ARMCX4, SULT1C4, SYNE4, LECT2, AC110926.4, MIPOL1, L2HGDH, CSPG4P12, RSPH10B2, WDR83, CA14, ABCA8, FOXK1, CREG2, POMT2, RP5-961K14.2, KCTD19, EID2B, HSPA2, GEMIN6, AARD, AS3MT,
EFCAB6, MRLN, PTK6, PCDHA10, CCN5, RAB36, TERB1, C2orf92, HCAR1, KSR2, CIMIP5, CX3CL1, AQP6, EYS, CTSLP2, SAG, GJC1, ZNF114, RP11-286N22.8, BNIP3P28, LGI1, DOCK8-AS1, C3orf70, PPP5D1P, STOML1
